Organism: Homo sapiens
Source: Enrichr library Jensen COMPARTMENTS
Set type: proteins located in a subcellular compartment
Resource: http://compartments.jensenlab.org/

Genes (176):
SPX, IRF6, PER2, RND1, NMUR2, ASPG, IL4I1, SP7, RIT1, NEMF, XPR1, HK1, BPGM, ATP4A, SP6, CELF3, PTS, DUSP11, PIKFYVE, MSRB2, RNH1, GUSB, ATP5MC2, IGSF9, NUP85,
RCC1, NUP133, PNMA2, CLTC, WIPF1, NKTR, SPON2, CALM3, TIMM8A, ATN1, MLLT1, GCNT4, SYMPK, EXOC2, CLPS, TERF1, AGPS, AGFG1, C4BPA, TP63, ARHGDIA, CALM2, ZFP62, AHSA1, CD200,
EXOC5, GCNT2, ACSL5, CYREN, PAH, PRPF3, PTMS, LYPD4, GNL2, HPR, SLC20A1, TNFRSF10B, PAOX, LSM4, A4GALT, CALR, SLC29A2, ZBTB25, CLPB, RMND5A, PLEKHA3, SERPINA5, SLCO2A1, ERN2, SCN9A,
TAX1BP3, SRRT, LAX1, RTN4R, CETN3, ALK, MINK1, DCP2, MAP4, DERL2, RASD2, DHPS, ACSL6, TPT1, TCOF1, EXOC8, PLAGL1, GPSM2, ATP5MC3, BTNL2, NFYC, EXOC3, EXO5, EXOC4, APRT,
PHGDH, SELENBP1, GNL1, XK, ADH1A, RANBP9, SLC15A4, TCF20, HPS5, EXOC1, EXOC6, HNRNPL, MGAM, REEP5, SNRK, OPN1LW, B3GALT4, SLC30A10, TRIM33, ATP5MC1, CDKN2A, SLC30A1, AGK, AOC1, EXOC7,
WDR1, PTRH2, DNAJC6, PLN, PCTP, ATL1, NCKAP1, L1CAM, ARPC1A, SERPINA4, KRT24, LGALS4, MYG1, PLEK, KDELR1, NIN, SH2D3A, CYTH3, DGAT2L6, CCDC80, RHAG, FMN1, ADM2, NFYA, ENTPD1,
AMT, EDC4, DTNBP1, GCNT1, CALM1, PTCHD3, TMEM37, NFYB, SLC25A3, B3GALNT1, RBL2, SNRPE, ERH, SCP2, FSCN1, MEG8, SLC26A2, ATP12A, DHX38, RND3, SEH1L, LARS1, RRBP1, UGDH, CERS4,
ROBO4

Gene set: Root hair
